# tRNA (cytidine(34)-2'-O-ribose)-methyltransferase activity

Organism: Dictyostelium discoideum
Source: Gene Ontology annotations
Aspect: molecular function
Evidence codes: IBA biological aspect of ancestor

Catalysis of the reaction: cytidine(34) in tRNA + S-adenosyl-L-methionine = 2'-O-methylcytidine(34) in tRNA + H+ + S-adenosyl-L-homocysteine.

Genes annotated directly (1):
- fsjA (rRNA -methyltransferase): enables, IBA

Identifier: GO:0141098
Synonyms: tRNA (cytidine 34-2'-O)-methyltransferase activity; tRNA (cytidine(34)-2'-O)-methyltransferase activity
Parent terms: is a tRNA (cytidine) methyltransferase activity
